nuclear-transcribed mRNA catabolic process, no-go decay
Dictyostelium discoideum, Gene Ontology annotations

The chemical reactions and pathways resulting in the breakdown of the transcript body of a nuclear-transcribed mRNA with stalls in translation elongation.

Identifier: GO:0070966
Synonyms: no-go decay; no-go mRNA decay; nuclear-transcribed mRNA breakdown, no-go decay; nuclear-transcribed mRNA catabolism, no-go decay; nuclear-transcribed mRNA degradation, no-go decay
Parent terms: is a nuclear-transcribed mRNA catabolic process
Aspect: biological process
Evidence codes: IBA biological aspect of ancestor; IEA electronic annotation

Genes annotated directly (1):
- pelo (eukaryotic release factor 1 family protein): involved in, IEA; IBA
